Disease: combined T cell and B cell immunodeficiency
Species: Danio rerio
Database: Alliance of Genome Resources disease annotations
Description: A primary immunodeficiency disease characterized by impaired T cell-mediated immunity and impaired B cell mediated humoral immunity.
Identifier: DOID:628
Synonyms: CIDX; combined T and B cell immunodeficiency; congenital combined immunodeficiency; IMD6; immunodeficiency 6; XCID
Parent terms: is a X-linked monogenic disease; is a combined immunodeficiency
Child terms with annotated genes: DNA ligase IV deficiency (1); CD40 ligand deficiency (2); immunodeficiency with hyper IgM type 3 (1); immunodeficiency 98 (2); immunodeficiency 99 (1); immunodeficiency 120 (1); X-linked immunodeficiency with magnesium defect, Epstein-Barr virus infection, and neoplasia (1); immunodeficiency 14 (1); immunodeficiency 37 (1); immunodeficiency 46 (2); immunodeficiency 36 (1); immunodeficiency 40 (1); immunodeficiency 23 (1); immunodeficiency 60 (2); immunodeficiency 15A (1); immunodeficiency 56 (2); immunodeficiency 58 (1); immunodeficiency 53 (1); immunodeficiency 70 (2); purine nucleoside phosphorylase deficiency (5); leukocyte adhesion deficiency (4)
Evidence codes: IEA electronic annotation

Associated genes (3):
- il2rgb (interleukin 2 receptor subunit gamma b): implicated via orthology, IEA based on IL2RG (Hsa), Il2rg (Mmu), Il2rg (Rno)
- il2rga (interleukin 2 receptor subunit gamma a): implicated via orthology, IEA based on IL2RG (Hsa), Il2rg (Mmu), Il2rg (Rno)
- cd40lg (CD40 ligand): implicated via orthology, IEA based on CD40LG (Hsa)

Further genes annotated to more specific terms (33):
ivns1abpa, il21r.1, bach2a, cd40, carmil2, tfr1a, tlr8b, tlr8a, relb, ikbkb, bach2b, pnp5b, bcl10, tfr1b, pik3cd, ivns1abpb, pnp4b, itgb2, rasgrp2, lig4, pik3r1, pold1, ctnnbl1, pgm3, pnp4a,
il21r.2, fermt3b, pnp5a, magt1, pnp6, ikbkg, dock2, fermt3a
